Organism: Rattus norvegicus
Source: NCI-Nature Pathway Interaction Database, Enrichment Map gene sets
Note: members projected from human orthologs

Genes (51):
Acta1, Actn1, Arhgap26, Arhgap35, Arhgef11, Arhgef28, Arhgef7, Asap1, Bcar1, Bmx, Braf, Capn2, Ccnd1, Crk, Elmo1, Ets1, Fyn, Git2, Grb2, Grb7, Itga5, Itgav, Itgb1, Jun, Map2k1,
Map2k4, Mapk1, Mapk8, Mapk8ip3, Mapk9, Nck1, Nck2, Pak1, Pik3r1, Plcg1, Ptk2, Ptpn21, Pxn, Rac1, Raf1, Rap1a, Rap1b, Rasa1, Rhoa, Rock2, Rras, Sos1, Src, Tln1, Vcl,
Yes1

Pathway: Signaling events mediated by focal adhesion kinase
